Alpha-Sarcoglycanopathies
Homo sapiens, DisGeNET, all sources

UMLS: C2936332
Class: Disease or Syndrome

Score 0.3 or more (1):
- SGCA (sarcoglycan alpha)

Score 0.1 to 0.3 (2):
- TUBA1A (tubulin alpha 1a)
- H1-9P (H1.9 linker histone, pseudogene)

Score below 0.1, mostly text-mined (6):
- CAPN3 (calpain 3)
- SGCB (sarcoglycan beta)
- AAVS1 (adeno-associated virus integration site 1)
- DYSF (dysferlin)
- EIF3K (eukaryotic translation initiation factor 3 subunit K)
- FKRP (fukutin related protein)
